Organism: Homo sapiens
Source: ChEA3 tissue library, hematopoietic
Content: genes co-expressed with the factor in samples of this tissue

Co-expressed genes (300):
OR9G3P, OR4E2, GTF2IP14, SLC9C2, GTF2IP5, GRK4, ODF1, PLAC8, RGS2, ACAP2, RP11-435F17.3, RFT1, RAB9AP1, RAB9AP3, HMGB3P2, NANOGP3, RP11-179G8.1, SPANXD, SPANXN1, RPL26P34, SPANXA1, SPANXA2, RP11-355K23B.1, AZU1P1, ING3,
HMGN2P38, RP11-1149M3.2, RASGEF1A, RP11-751L19.1, SETP22, ATP5MGP2, SPANXB1, LDHAL6DP, MDM4, STMND1, TMEM130, PNPLA7, TBC1D23, RPL7AP23, DUX4L18, RIMKLA, SLC28A2, RP11-231P20.2, IRF9, PTEN, FER1L5, HMGN2P32, TSPAN10, PPIAP15, LINC00674,
LINC03042, HMGB3P6, TSLIG3C, RPL21P11, CCDC6, RP11-546M4.1, PCDHGA5, PRPSAP2, PAFAH1B1, MMP24OS, SPRN, AC073065.3, ARHGEF4, HAMP, CELA2A, RP11-680H20.1, RP11-597G23.1, CIART, CA6, TMPRSS11B, TRPV3, RP11-406H23.5, PLA2G4C, CLCN2, USHBP1,
SAMD5, GABPB1, PLPP2, RAB40B, PPFIA1, ZNF382, CHST6, FAM74A4, GLB1L3, AC104308.2, GLRA1, GATAD2B, TACC2, PRKN, RP11-617J18.1, KCTD19, KIR3DX1, ANXA13, RP11-1085N6.1, AL049794.1, PPARGC1B, RIMS2, HAP1, GPR65, ZG16,
SSTR2, AC010733.5, SCHIP1, IQANK1, SCIN, P2RX5-TAX1BP3, FAAHP1, FRMPD3, PPIAP3, MOGAT3, CCR4, BORCS8, RPL3P13, VPS33A, ZNF843, MOBP, GALNT16, DACT3, RP11-426L16.10, TYRO3, HMGB1P39, SVOP, GTF2IRD2, KLHL26, RPL21P135,
EFCAB6, RP11-2I17.1, BPIFB1, BMPR1A, SULT1C2, LDAF1, PGBD5, SPDYA, ZNF713, RP11-169L17.3, COLEC12, TFAP4, TCF23, ADAMTS4, AC012454.4, ABCB5, FLJ42102, TTC16, AC079250.1, ENSAP2, DMC1, SLC30A2, SH2D3A, ADGRF1, PIGR,
DRAXIN, GHR, LYPD5, CDIN1, AP005901.1, EYS, RPL7P27, EMP2, FBXO27, AC005086.3, NOTO, KCNJ5, SLC16A10, PPP1R2, UQCRHL, PROSER3, HERC2P5, GREB1, RP11-480I12.9, SLC7A14, FFAR2, DENND2A, CCDC27, HERC2P8, PCDHA5,
MRPS17P1, NPHP1, MTND1P10, MAS1, CTB-50L17.14, ERN2, DENND2C, KLHL35, AS3MT, RP11-274B21.3, RP11-231P20.6, SLC1A6, CX3CL1, SLC26A8, HMGN2P25, ZNF556, PDE4C, DUOX1, DOCK8-AS1, BCLAF1P2, KLB, ZFP42, SLC25A16, EML1, ASB18,
MYH7B, ZNF483, ACTR3C, TMEM191C, SLC29A4, CYP4F8, RHPN2, TLCD2, CTD-2192J16.15, LSM5, GSDMA, ACTL11P, ZNF286B, CA5A, PMM2, DNTTIP2, METTL21EP, LRRC74B, RPP14, KIF6, PRELP, ZNF774, ACKR2, AAMDC, ADCY1,
SMAD2, FYB2, ACTBP12, AC110926.4, IGSF1, PTGR2, CACNB3, WBP2NL, PLA2G5, ZNF716, CFAP221, PPM1J, LRTOMT, ZNF793, FFAR4, KLHL27, STRA6, GMFBP1, IMMP1L, CTC-543D15.1, UBAP1L, SIM2, YWHAQP5, ACBD5, MAST1,
PLEKHD1, CYP2B7P, SULT1C4, TRIM65, ZNF283, RP13-198D9.4, BNIP3P28, FAM227A, ZNF425, EEF1A1P6, ADAM29, BICRAL, C1QTNF6, AC016712.1, FBXL2, RPLP0P2, CEP126, ALDH1L1, ZNF674, HRH4, HINFP, ZBTB8B, EEF1A1P9, RP1-296G17.3, C2orf92,
EBPL, KCNK3, HAUS3, KLRA1P, MYO15A, RP11-382D8.5, MTND4P30, HMGN2P23, FBXL8, LRRC49, DNAJC22, AC010287.1, CTRC, RP11-15G8.1, EEF1A1P14, GFOD2, IL17RD, TMEM184A, SLC1A2, NPFFR1, AARD, RP11-44F14.1, SCN3B, TRPM4, MOCS3

Transcription factor: ZNF141 (zinc finger protein 141)
